# Gcm2 (glial cells missing homolog 2)

Organism: Mus musculus
Source: TFLink, small-scale evidence

Targets (1):
- Pth (parathyroid hormone): inferred by curator [TRRUST]; PMID 21713993, 29087512
